Organism: Homo sapiens
Source: Harmonizome dataset JASPAR Predicted Human Transcription Factor Targets 2025
Set type: transcription factor
Association: target gene-transcription factor associations predicted using known transcription factor binding site motifs
Measurement: association by computational motif search

Genes (2500):
H4C15, ZDHHC4, H3C7, GSTP1, GYPE, OR4F17, H2BC4, OR4L1, SYT17, GPR65, RGS18, SPATA31A3, ASDURF, SLC25A46, TMLHE, H2AC11, MAPK7, OR10G8, EYS, SLC38A1, PCDHGA5, PSKH2, CD163L1, PRR20E, PCDHA6,
KLRC2, HBB, OPN1MW3, OR8U1, LRRC2, EFCAB9, OR8H2, ABCA6, IRF1, OR6C68, GJA9, SPRR2E, OR14A16, SRRM5, CP, MAGED2, DLC1, BCHE, AASDHPPT, SLITRK6, OR8H1, ABCA9, UBN2, MS4A12, OR1L8,
TRIM49D2, SCN3A, PRL, BCL11B, PCDHA4, EQTN, CYLC2, ADH1B, GALNT5, GPR141, ATP23, TFEC, OR2L2, ZNF268, OR2L5, VNN1, IL2, PMEL, BPIFA1, SLC13A1, DCAF8L2, OR2C3, CENPS-CORT, GNAT3, UGT2B10,
PMF1-BGLAP, PCDHA10, TCEAL6, ZNG1B, EXO5, SLC5A12, TAB1, SHOC2, CLCN3, VN1R5, PCDHA9, THSD1, OR6Y1, ITGB5, OR56B4, RGS21, CLEC1B, PRDM9, DEFB108B, F13B, IL36RN, TYRO3, HLA-DQB2, COL5A2, HMSD,
FKBP1B, WDCP, ABCA10, TOR1AIP1, ZNF664, NT5E, GLMN, ADH7, RAB37, MTRFR, OR13A1, APOL3, RNASE9, YY2, COL3A1, BUB1B-PAK6, TNFSF13B, HOMER2, P2RY10, CLEC2D, PLN, PTPRU, MUL1, OR4K14, DUSP28,
P2RY12, OR2G6, NOX3, OR4C16, EFCAB13, GPR34, TLR8, ENAM, SMR3A, CHMP7, PTPRC, SPINK13, GPR22, SERPINI2, MAGEB18, DYDC2, POLR1B, IL17F, SPDYE8, MBD3L4, KNL1, CLEC4G, OR6C74, PCDHA11, MIER3,
ERICH2, DNAJC12, FGF12, PYDC2, SYT1, SLCO1B3, TLR7, ROS1, PCNX1, OR5D14, ASCL3, VN1R1, RPL38, SH3BP5, CXCL8, SPATA31A1, DDI2, OR5L1, GYPB, OR52N4, PHOX2B, DMXL1, OR2M2, UGT2B28, NME9,
PSMA7, TAX1BP1, SAP30BP, RECQL5, DHRS9, AGR3, PPP1R26, LYZL1, DEFB109B, OR2K2, CARD8, SP8, SPOCK1, GARIN6, ANTXR2, SULF1, TMPRSS11B, SEPTIN8, CATSPERT, TAS2R20, CYLC1, OTOGL, CHORDC1, MED23, GIMD1,
OR2A25, OR2T6, OR5W2, OR56B2, OR5T3, TSPAN19, OR2M7, HNRNPH1, NR2F1, JAKMIP2, OR5T2, ENPP3, LIPI, FAM228A, OPN3, FOXR1, RNF138, CMKLR1, ANKRD30B, PDHX, STEAP2, FKBP7, EVI5, NAE1, ZNF765,
OR6C65, MALRD1, APBB1IP, GUCA1C, CD200R1, CRISP1, MKRN3, TRIM59, TAS2R42, FANCG, DIMT1, IPO11, GABRA1, CD1E, CAVIN4, ATP6V0D2, SSR3, OR5M3, CFHR3, ELMO2, LRRC19, MAGEB10, CDC73, OR51L1, OMD,
ADAMTS12, OR8U3, CDCA4, SELENOP, SCML4, ADH1A, HMGCR, SLAMF7, RBMXL2, TOX4, ANKFN1, SNAPIN, GPR149, TINAG, RRH, OCLN, STPG2, PCDHA3, RAB6C, ESR2, OR2T5, ZNF484, PCDHA5, SORBS2, DDX19A,
VEGFD, OR6C6, PPP2R3B, SEMA3A, KRTAP19-6, LRRTM3, RBM7, SPATA31A7, FAM135A, GALNTL6, SPATA31A5, RIMBP2, CPAMD8, ZNF705A, NPIPB7, OIT3, ARTN, PLEKHA5, MMP12, GOLGA8B, DEFB112, MBOAT4, CMC4, PFDN4, MS4A1,
CFH, AGR2, MYLK4, TANK, FCAR, LIPM, GNAO1, DMRT2, VN1R2, DCAF11, CABS1, ATP13A5, INSL5, ZNF224, THSD4, ADAMTS6, SNX2, CLDN12, MROH9, PELI2, EBLN1, RBP7, IMMP1L, TMEM202, SNRPN,
TAF11L12, CABLES1, DYNC2H1, AFF1, ZRANB1, NEB, ODAM, KRTAP10-11, PCDHGB4, FOLH1, OR5D13, REPIN1, TMIGD1, GAGE12B, ZNF397, ASB11, IZUMO1R, PCYOX1, INPP1, CLCA4, PLPPR3, H4C7, CCDC169-SOHLH2, ZSCAN9, TMPRSS11A,
GOLGA1, NANOS1, MS4A2, CRYGS, CYP4Z1, BMX, OR2L3, XIRP2, SCYL2, ANKUB1, DNAAF4, OR4C45, PACRG, GFRA1, OR8I2, OR2A2, KCNJ8, TLR3, PTP4A1, NOL6, CLRN3, DUSP14, DEFB131B, KRTAP20-2, BAAT,
ANTXRL, INSYN2B, PAGE2B, WFDC11, NADSYN1, DHCR7, CRISP3, SERPINA3, KRTAP19-1, PLA2G1B, KLRC3, RCOR3, ZFY, MYH4, CTAGE15, PTRH2, GPT2, MPZ, OR6C3, TARP, KRTAP9-1, CENPF, DNTT, ABCB1, SSMEM1,
MBD3L5, FABP5, NSG1, NOX4, KANSL1, UBE2NL, ZBTB1, ARHGEF10, NDRG1, ANKRD22, OR5M9, OR8A1, SPAG1, NPIPB3, NPIPB4, TLR1, TLR6, HTR3B, LPA, IFNL1, CDH19, ARSL, SLC19A1, A4GNT, LURAP1L,
CLASRP, DEFA1B, DEFA1, CRYAB, LYZ, CYP4A22, NLRP1, FAM246B, MYOT, NOSTRIN, ITFG1, C1QTNF3, SLC26A3, RGS1, TMEM212, BTN3A3, HINT1, ROPN1, TAFA4, ECSIT, POU5F1B, MRPL50, TMEM232, MOK, POSTN,
CTAGE8, CRB1, RBM27, MYRFL, LGALS12, TMPRSS4, NSRP1, EPC1, DEFB131A, WFDC10A, ASIC5, ETS1, GSTM5, OR4N4, OR4N4C, DSPP, OR14L1, GABRA2, PITRM1, SFI1, OR8K3, WNT16, PIK3C2G, H2AC4, GPHN,
UGT2A1, STATH, MYPN, ATG4D, ARHGEF9, MRPS30, JPT1, CEACAM21, WASHC4, ARMCX5-GPRASP2, FANCM, RAD52, COPS2, CDKAL1, SMR3B, PRR23D2, FIP1L1, PLEKHO1, TRIP4, PCLAF, DSCAM, OR5I1, BORCS7, OR2T8, EYA4,
ZNF547, SAMD7, IL2RA, DUT, SNRNP48, NDNF, PRDM7, XAGE2, VIM, CD163, AMTN, UHMK1, OR5A1, PNLIP, FBN2, SGCG, BEST3, TRIML1, PRRX1, ANKEF1, OR51A7, OR13G1, SELE, BPIFB4, C3AR1,
RUNX2, CNOT10, CFI, OR5B21, RYBP, TRPC6, SPDYE16, PCDHB7, MRAS, SEPSECS, SNX27, MREG, VDAC2, ZNF595, MIPEP, TDO2, SF3B1, CASP1, DEUP1, LRRIQ1, DIO2, JCHAIN, STX19, EMC1, RBM33-DT,
GPAM, CCDC54, MUC7, CFAP299, OR52E1, INPP4A, SPDYA, PRPS1L1, CLCA2, EBAG9, ARL14EP, PDK4, PTPMT1, RNF8, COBLL1, BMAL1, SLC2A11, CTSV, SIDT1, ZDHHC23, USP47, TAS2R8, NEIL2, SPINK1, CUL4B,
CDC6, POU2AF2, PCDHA1, SPATA31A6, OR1A2, PCDHB8, MDFIC2, OR4M2B, OR5L2, SLCO1B1, GSTO1, CNTN6, LCE1E, ZNF175, CLPSL2, BRCC3, ACKR4, RAB14, MAT2B, GKAP1, TAAR6, RAP1A, CDADC1, OR2F1, GALNT3,
PCDHA8, DBF4, ZFP14, DRC8, PHYH, NUDT13, AUH, APLP2, SPACA3, APCS, MEI4, COPS5, OR4P4, SLC39A10, OR8G1, GJB3, CRISPLD1, CALHM5, CCDC66, PAGE2, OPRPN, AP3S1, ADAM18, BHMT2, FZD6,
GUCY2C, CCDC60, WTAP, THEMIS, ADAM21, SYNJ2BP, SYNJ2BP-COX16, DPP10, ELP4, ANKDD1B, CLCA1, KRTAP2-3, PIERCE2, COL6A5, RSPH10B2, TMEM154, MS4A6E, PACRGL, XCL1, MEF2C, CDK1, DDC, IBSP, TGFBR3, ZNF470,
OR51E2, OR51C1, BCKDK, ECT2L, G6PC2, PSMB1, TIPARP, LAIR1, TTI2, SLC10A5, SLC38A11, STARD5, TRIM69, PCSK2, SERPINB10, PDZD9, PLSCR5, IRAG2, OR5M8, STARD3NL, SHQ1, TMPRSS11D, PROSER1, OR2D3, CRTAM,
FAM25G, SNRNP27, HTR4, LDHD, OR4Q2, TMPRSS11F, DTYMK, COL19A1, LRP12, CIITA, MTMR2, STAP1, CD53, PRAMEF7, IL15, FAM3B, CDY1, CDY2A, GMNN, OR4B1, ZNF225, OR4D10, PPP1R9A, ACE2, ALG13,
ADGRF4, ITGA6, PTHLH, OR5AS1, ACSM4, FKTN, P2RY13, BFAR, PARN, GPRC5D, RAB6D, PCDHB4, UBTFL1, KRTAP7-1, OR5B3, LPCAT3, FSTL5, KCTD6, PEX39, ATP6V1G3, TBC1D8B, SPINK5, CC2D2B, NUP205, ZNF546,
ZNF217, PPP1R3A, CALHM4, RFLNB, PCDHGA6, SPINT4, SPATA31D4, SPATA31D3, MPP4, TRIM51G, HNF1A, OR52E2, COL28A1, ETFRF1, DNAI7, SIRAL2, KLRF1, KRTAP19-3, TDG, UQCC6, DGKB, SLC40A1, OR5AR1, NFATC4, SF3B3,
STRADB, ZNF687, PYDC1, CNPY3, IBA57, UBE2U, OR10G4, GBP7, DEFA3, GCLC, CFAP73, XAGE1A, N4BP2L2, COQ5, SLF1, MBNL2, DCN, NVL, ZNF124, SLC26A7, TENT2, SYNPO2L, BCO2, KLB, IVD,
BRS3, WDTC1, CLDN8, ZBTB10, MTO1, CGAS, DMAC1, ZFP30, MRLN, AP1AR, SUCNR1, TAS2R39, FABP4, CTSK, TECRL, PDPN, PGAP6, AAR2, CREBRF, OR2B2, CCNC, NRG1, DNAJC16, CASP9, CENPVL1,
BPNT1, HYAL4, DNM3, TBC1D32, DMTF1, TRMT11, RSBN1L, ADORA3, ZIM3, LRRTM2, MAP3K13, FBXW10, ATMIN, NUSAP1, SLC15A5, ZNF706, AFF3, CDPF1, GDNF, MYH10, CCDC180, DORIP1, TTC23L, BDNF, AREG,
SPNS1, FITM1, CFHR4, EPRS1, SLC17A3, PROC, ALX1, IFNA21, NDUFA5, TNIP3, ZNF24, OR5K4, IL18, PKD2L2, ZCCHC8, FOXN3, PATE2, SUGCT, ZNF662, MAP2K5-DT, NDUFS4, OR9G4, PLEKHG7, VWA3A, TAS2R7,
HEPACAM2, SPATA18, NSF, ICE1, CD83, OR10J1, OR4D6, KRTAP6-1, ALDH1A1, GNE, PKD1L3, MCM8, MNS1, MED6, OR4A5, TNFRSF19, IRF2-DT, LRRC52, ABCB11, GPR85, RAB11A, LMAN1L, STEEP1, OR1B1, TRPS1,
C1S, KRTAP20-3, CARHSP1, OR51A4, OOSP2, SLITRK5, TPH2, HSD17B2, SPATA31C1, CCDC47, CR2, LPL, IFNA14, OR10G7, B3GNT6, DACT1, ASCL4, ZNF608, RBSN, MIA3, TM6SF1, ZNF548, GDPD4, BAZ2B, PTPRB,
SLFN5, ITLN1, GLIPR1L1, ERMP1, TSHB, PARP8, OR10AD1, ZNF623, CCDC70, OR52J3, PROX2, KIF2A, ZC3H12B, ZC4H2, TECTB, LMO7, SPATA12, HLA-G, CFTR, PCDH18, RAG2, FIBIN, CREB3L1, DYNC2LI1, DGCR6L,
UFL1, OR6C76, PRKAR2B, REXO5, MRPS10, HLA-DQA2, PRKG2, TUSC3, CTNNB1, PRPSAP2, FAABTP, MEIOB, IFNA7, TTC5, LRRC63, MAST3, LENG1, SUMO4, ANKRD55, BLK, MRNIP, ALDH1L2, UGT1A1, MPZL3, SPDL1,
TAB2, ZNF23, CHAMP1, UGT3A1, CPLX4, GEMIN2, LINC02893, GKN2, SPZ1, CALCB, LOC105378220, CYP7A1, CHD9NB, RPS27, ATAT1, PLAAT1, DDX53, ST6GALNAC5, FKBP3, ANKRD37, LRIT3, ERC1, DEFB113, ZSWIM8, KRTAP22-1,
RTL9, TBC1D19, CLDN10, NPNT, RASSF8, ZEB2, SCN2A, RMDN1, ITSN1, CFC1B, TSPAN6, HSD17B6, TAAR8, TMPRSS15, BBS10, OLR1, SERPINB8, SLC39A8, PLAC8L1, DOK6, OR4F15, MAPRE2, CCL18, OR56A5, ANXA10,
ACSM6, C8A, ABCB5, DEFB107B, SNX7, FBXO34, OR4K2, TRIM51, DOC2A, METAP2, RASGRP3, MARS2, EMCN, FUNDC2, DYNC1I2, EXOC1, THEM4, KIFC1, CYP3A43, OR2M3, UGT2B7, FOXD4L3, NOTO, AKAP9, CPE,
OR5B12, WWTR1, IQCJ, PCDHGA7, AGO3, OR4N2, OR4K17, H2BC13, IDS, PWWP3B, CNOT2, PINK1, IL26, DCLRE1A, MYH8, TRHDE, RBP3, ENTPD1, COX7B2, FGF7, IPCEF1, SCARA3, KLHDC1, IFNA17, SEMG1,
SMIM9, CTNNA3, COX18, MYO1A, HHAT, KRTAP4-9, OR52E4, OR5H6, SULT1C4, PRKG1, OSTN, LRRC31, METTL14, ARHGAP11A, MDFI, FHIP2B, TRIM43, SPDYE12, GBE1, DEFB132, ERVV-1, RNF146, YJU2, BTN3A2, OOSP4B,
SERPINE3, RGS2, CCDC18, OR5H14, IMPG1, LIX1, KRTAP13-4, NXF2B, TDRD7, TYW1B, HTR2A, CAV1, CHIC1, PTPRZ1, HTR3E, CSDE1, RNF128, CEP44, SPATA16, OR5V1, ZBTB33, CASP14, COIL, RAD17, ESD,
ZNF800, H2BN1, NEU3, FAM177A1, SPINK14, OR5AK2, OR51Q1, ESCO2, MSANTD3, IRF8, OR7E24, WDR74, GET1, GARS1, OR5AC2, TJP2, WIF1, TRO, SLC9B2, GLYATL2, DDR1, ANKRD1, NUDT19, PCDHA7, ZNF649,
ERMARD, DYNLT2, KRTAP4-3, SLC35A3, SLC1A4, CFAP206, COX16, TTC17, TMEM140, PHEX, CAPN13, TAB3, OR6N1, FDCSP, HOXC6, DDX25, PUS3, DUSP12, F5, GLYATL3, MFN1, PFKFB2, OR9H1, RRAGB, PPP1R12B,
COX5A, DUS4L, OR4C13, TMEM81, TMEM100, OR10S1, CLRN1, EXOSC3, LRIT2, FRK, CNEP1R1, URB1, OR5AP2, UMPS, RNASE7, MRPL40, B4GALT3, GLYATL1B, SIN3B, FANCC, ADAT2, PEX3, ZNF791, PTPN2, SPATA31D1,
SLC17A8, AKR1C1, OR6C70, SEH1L, TMEM69, TCAIM, OR13D1, RHCE, DLX6, GPR32, PCDHGB2, HINT3, ASB17, KRTAP19-7, GMNC, C1QBP, CPB2, PROX1, IFNA8, STMN4, CNIH4, RIPOR2, ZNF396, MED19, ATP5MC2,
OR51V1, FAM234B, EFCAB8, TTR, NBPF12, STAMBP, KRT13, P2RY6, CHMP1B, RALGAPA2, ZNF35, TAS2R40, CD4, PLXNA4, SIRPD, MYC, TRIM15, NENF, MED17, CCZ1B, GIPC3, NUDT10, PTGR2, TMSB4X, VTA1,
PCDHGB5, MMP27, UNC80, SUGT1, CSNK2B, WDR49, DNAJB13, SLC31A2, ZNF483, CDK16, METAP1, RHOJ, SLC25A40, PAX9, VPS72, SRPRB, CCDC141, TBR1, MSANTD3-TMEFF1, DTHD1, FZD10, SRFBP1, RNASE3, TUT1, TRAF1,
ZNF215, IFNB1, OR4C11, ANKRD53, NOPCHAP1, ZNF729, ABCG1, INSL4, RBM41, GRPR, BRD3OS, FXR1, MECR, SUMF2, ZSCAN16, PCDHB15, TFAP2D, SMAD4, EVA1A, AP1M1, SLC6A4, TYW2, MARCHF7, CCDC179, BTNL8,
CDSN, TNFAIP6, DSG3, NDP, FDXACB1, SLC35G6, RGPD8, ZNF17, EFCAB5, ECRG4, CAPZA2, TYW5, XRCC5, TCEAL4, PAGE5, MPV17L, PRKACB, FAM3C, OR51B4, COMMD3, LRCH3, CDH26, FIG4, USP20, CYB5R2,
FEZF1, SOAT1, TBCA, SOCS2, GTF2E1, CPA5, TMPRSS11E, OR8K1, SKA3, DGKH, KAT14, GPR150, H2BC11, HIF1AN, ATAD1, CRYBA1, SLC25A48, PI4KB, KCNA10, SLAMF6, GRAMD1C, COL10A1, NPIPB6, OR4D9, ZNF518A,
RPS6KA6, TERB2, GALNT15, ANGPTL1, CHST7, KRT31, ING5, SLC26A4, CCDC28A, PEX7, BCL9, LRRC30, GSTA2, SLC28A2, ATL1, PAMR1, FGA, APOD, SLU7, PM20D2, RPL14, ENTHD1, OR2L8, GPA33, RFTN2,
HTR2B, TASL, ANO5, KRTAP6-3, SLC25A38, RNFT1, TEX50, ZNF705B, XPOT, COPS7A, ACOX3, ECM2, CD46, DEPDC4, S100G, TYRP1, CCDC136, PAPPA, GFRAL, FGB, CHMP4B, MTERF3, ITGB6, BUB1, NAPG,
CTLA4, CASP5, NPVF, DCPS, SPATA9, SPC25, GID8, HEY2, RASAL2, FGF16, ZNF189, CAPN7, CFHR5, SENP8, ZNF596, PPIL4, MC2R, TRIM26, PLEKHA2, C1QTNF2, IGSF6, AZIN2, AK2, CYP2C8, LRRC39,
MYOZ2, CPLANE1, ZKSCAN8, SMUG1, PMP2, ST18, MPG, PPP1R37, NXPE1, AGL, CNKSR3, KRTAP21-2, MGP, OR11H2, CCPG1, MRPS11, MRPL46, CYFIP2, PRAMEF26, KLRC4-KLRK1, OR10A7, GPX2, VPS41, PRRX2, SCG2,
EIF2S3B, CDH13, CTSO, RAP1B, VRK1, ZNF462, TIMELESS, RBMY1F, SPO11, PCDHGB3, COG4, GCSAML, TAGLN3, PAPOLG, NLGN4X, GNAI1, RRAS2, SLC4A9, ZNF507, SPAG4, TARM1, TATDN3, GFM2, NSA2, SULT1B1,
YBX1, KICS2, TET2, DDX60, OR10A6, DYNLRB2, SLC35C1, MYO1H, MBTPS2, IMPG2, DHODH, SPACA4, CRYBB3, FAM216A, OR5M11, RPF2, TJAP1, NMS, KIFAP3, NAV3, UBE2E3, ATF6, ANKH, CHAF1B, KRTAP24-1,
STEAP1, DDB2, MDFIC, KPNA2, RBM10, EPHX4, SMARCD1, CAPNS2, SLC25A16, ZFHX4, PABPC3, CBLN4, TCEAL9, PMS2, AIMP2, FRRS1, CKLF, TK2, CKLF-CMTM1, PLA2G4C, ZNF713, BTN3A1, FAM153A, BABAM1, RETNLB,
SMPDL3B, DEFB114, CES5A, ZNF532, HOXA3, VSTM2A, ANGPT2, OOSP4A, SSU72L5, EXTL3, RNGTT, CUX2, ARMH3, CFAP68, FGG, GSTA1, PMPCB, ELP5, PGCKA1, HELQ, MRPS18C, ZNF117, ERV3-1, FHIT, IFNG,
RRAD, VLDLR, GCNT1, TRMT9B, LY6G6F, MTSS1, FAM168B, ERBIN, CALD1, KBTBD12, MGME1, LRGUK, ZKSCAN2, FUT4, PIWIL4, COPG1, ZNF18, LRRC70, MMRN1, FLACC1, PDE8B, SPATA7, IL1RAPL1, BEST1, ITPRIPL1,
AGAP4, TIGIT, MGAM, OR10G9, P4HTM, SLC4A4, TMEM207, PLEKHA3, ZNF317, SAMD3, TMEM200A, KRTAP19-2, IL27, SEMG2, TMEM242, LILRB1, IFNK, RPS6KC1, SMIM10L2B, OR2J2, MGAT4C, LEUTX, EIF4EBP2, OR2AK2, ADAMDEC1,
TAF1, FPGT-TNNI3K, RFC3, IFNA1, OR56B1, FAM174B, SMARCA5, ADCY10, HIPK3, OR5P3, PA2G4, GSTM1, RPA3, POU3F4, MYH15, TCHH, PLIN1, IL6ST-DT, CASP4, OR52E6, DEFB105A, MED13, FMO4, DTX4, ZBTB35,
KANSL3, FER1L5, CEP290, SPARCL1, LEMD3, OR4F29, OR4F21, OR4F16, HAS2, NLRP2B, GSTA5, SELENOI, CFAP91, IRGQ, DNM1L, ATP10B, PALMD, KRTAP19-5, NRAS, SERF1A, SERF1B, CWH43, RNLS, ZW10, PRMT6,
FOXN4, OVCH2, WDPCP, CCT2, STPG4, IL33, APELA, TMSB15C, GIMAP2, NAA15, S100PBP, TSLP, EIF4A2, MYADML2, PHF20L1, EID1, OR4K5, NUBP2, ZNF285, TNFAIP3, MECP2, TRIM48, SASH3, RPSA, LSM5,
CPA4, RPS10, RELB, NKAPL, OR5K1, SP140, MAGOHB, PDE11A, PSMC5, AGBL5, POLR3G, PTPRF, DPH3, KDM2B, GTF2F2, CPHXL, ANO6, LGALS9C, FUT9, APOBEC2, ABCA13, KASH5, MADD, OR4C15, SPMIP7,
EIF4B, FRMD4A, ELAVL2, SLC22A9, ZNF614, NFKBIZ, PPP4R3C, SLC45A2, ZNF766, KRT20, NCAM1, APEX1, NFILZ, PRAMEF6, FAM156A, COQ2, KRT23, CBL, DYNLT1, SYTL3, ALDH8A1, SENP7, NEBL, ESM1, NAMPT,
PPP1R2B, PAN3, TARS2, ST8SIA3, KIR3DL3, DCX, LYRM9, HOXB6, GPR15, ZNF426, PIAS2, TPD52L3, SLC46A1, NBPF3, LMNTD1, OR51A2, KRT35, TCF7L2, GABPA, OR7D2, PRDX5, AKAP4, SLCO1B3-SLCO1B7, OR52P1, SIL1,
UBA3, TMEM244, DRICH1, SCOC, SPDYE13, RAB39B, METTL2B, TRPC5OS, MAGEB16, WDR75, AMELX, OR8D2, FEM1C, IL13RA2, SLC7A13, PTPN22, H3-3A, LPAR4, TSFM, KLHL8, CBLN2, RPS8, TGM3, OR8B8, OR10A5,
ABRAXAS1, TMEM88, ADAM20, ITGBL1, PIBF1, OR52A5, KLRK1, TPSAB1, FURIN, NCAPG, IYD, NOD2, HID1, PTCHD4, MYT1L, PLCB1, MARK1, DIDO1, RIDA, OR4S2, TM4SF1, CCDC39, LELP1, LMBR1, CSNK2A2IP,
KCTD4, CISD1, ST8SIA1, PWWP3A, LSM12, IZUMO3, ZSCAN5B, EXOC6, FMOD, OR6P1, PRAMEF10, DEFB105B, AFG1L, MS4A4E, CLDN17, GLRX2, OR1Q1, TAF7L, UQCRB, KPLCE, AP4S1, OR4C46, C1QTNF9, CYSLTR1, HLA-DOA,
OR3A1, HSPBAP1, CSN1S1, SDC2, TMED6, CARD18, RBM28, DHDDS, TOMM40, TP63, OR8J2, LSM6, HBG1, STOML3, RCAN2, MYL12B, TIRAP, PCDHB6, CDH12, UNC45A, CERS6, PF4V1, SNTG1, MMP1, SLC38A3,
CSRNP3, AIMP1, RPL15, SERPINB12, PYHIN1, GOLPH3L, LRRK2, C2CD4A, PNLIPRP3, ADD3, TAS2R50, CTSC, EAPP, AGTR2, TAF2, VPS25, P2RY8, RSPH9, TMED7-TICAM2, SYTL5, UNC13B, MRPL44, OR2J1, FRS2, SPSB4,
FAM47C, IFNA10, CPO, PPIAL4E, PLEKHG2, RPS21, TCP11, GRIA1, UGCG, RB1CC1, LECT2, OR5H15, PNKD, PCDHB16, ZNF575, CALCOCO2, SLC2A3, KRT33B, PCDHB5, OR5B17, GEN1, ZDHHC22, FAM47B, PRAMEF1, PRAMEF2,
OLFML2A, ERC2, TMEM71, NHLRC2, FAM240A, FOLR2, GCM1, DTX2, CCR2, LOC100996750, CEP57L1, SMIM19, BMP10, EEF1A1, WDR41, NEO1, NUBPL, IQCF5, HIPK1, GMEB1, IL17RD, HOPX, MSANTD5, METTL22, OR11H7,
XCL2, SMN2, SMN1, GPBP1L1, IL9, OR8D4, OTOL1, CYBB, AKAP17A, CD36, CEP85L, BLNK, PRR27, GATB, FOXR2, G3BP2, NEUROD6, MYRIP, ZNF852, PDHA2, AKAP12, OR2A14, RNF7, PP2D1, DDX59-AS1,
TMIGD3, POLR2D, PRIMPOL, ECHDC1, DAND5, TPBG, ATXN1L, THAP5, PNPLA8, KRTAP15-1, OTX2, OR6K6, TNFSF15, ZIC3, CD160, MED12, ATP13A4, CLEC4A, ERP27, BRIX1, ZNF79, FOXD4L4, BNIP1, HTR3A, RAB38,
FCHO1, SPATA31G1, SPTLC3, UBR4, CD9, SCGB2A1, MYOCOS, NIM1K, KNSTRN, SPDYE11, ZYG11A, LRRC66, LANCL2, VAPB, DCDC2B, OR5A2, ZNF300, SAMD9L, GLI3, FAM229B, TLK1, METTL25, AARS2, BPY2C, PGM1,
TPSB2, SMPDL3A, PCDHA2, OR10A3, HFE, ALG10B, BMP4, ZNF621, GPM6A, C4BPA, RAB33B, GABRB3, ACAD11, GRM3, MARCHF2, M1AP, BEX4, ADCYAP1, CNTN1, EXD1, AAK1, GRAMD1B, IPO5, THAP1, S100A7A,
GPR87, H2AC14, KL, MRTO4, UBAP1L, CRIPTO3, SLC35G1, TNNC1, SLC12A3, BTAF1, LRRN4CL, PCDHB14, SLC24A5, MFSD11, ADGRL3, SMIM20, CRTAP, IFNA4, KRT28, VEPH1, ZC3H7B, KDSR-DT, CCDC172, IFNA16, CDC42EP1,
KTN1, ARRDC4, TET1, SPINK7, SPX, CSAG2, LCLAT1, TEX47, TVP23C-CDRT4, RAD18, IL20RB, DMBT1, PYROXD1, FPR1, ULBP2, GOSR2, TRIM24, OR2B6, SLC5A4, UBR1, OR8H3, YKT6, ARHGEF12, CLNK, OR2T1,
SENP5, GTF2I, PIKFYVE, KCNRG, GRIN2D, KDELR1, SYT4, HAVCR1, FBXO47, SSX4, EEF2, TMEM17, ZNF415, CD101, SSBP3, DNAJC6, EPX, NABP1, DPY30, PARP1, SH2D1A, LTV1, VPS35L, CALR3, TRPC1,
FYCO1, COMMD5, ARHGEF2, RBM34, LYNX1-SLURP2, NDUFAF5, LRFN3, FBXO8, NOL11, TMPRSS2, VCAM1, ADGRL2, FMNL1-AS1, KCNMB3, AMBN, NPEPPS, PAFAH1B1, AOX1, SLC35B4, CD40LG, SLC25A28, RARS1, TMEM170A, TMEM63B, RNF220,
CAPN6, PDK2, TMEM236, EEF1B2, NDUFS1, TRMU, FAM32A, OR13H1, TIGD1, EIF4E2, ADPRH, CRACR2A, HAND2, TCEANC2, NPS, DNAJB2, OR52A1, TGM5, ELP3, KIF24, HIKESHI, CEACAM20, COX7A2, ANKRD42, CDKL4,
EIF5, INTS8, CLDN14, WDR17, IL13RA1, NECAP1, ZNF723, MAST2, VANGL2, LGSN, MYO16, BTLA, CCR6, TAFA1, PLAT, PHF6, GSN, COMMD3-BMI1, ERMN, SOS1, SLC10A2, PLAC1, ZNF718, SUMF1, SRR,
ITK, CNTNAP4, IARS1, CCDC169, PSEN2, HGSNAT, REDIC1, CEPT1, FBXL7, XRCC3, PUF60, SAP30, NPIPB12, ZNF527, ILF2, ABCA8, VSTM4, PCNX4, DYNAP, THNSL1, SLC18A1, G2E3, WASF3, SMIM23, EIF4H,
CHAC2, TXLNG, LRRTM4, CHGA, ZNF609, CRPPA, IL5RA, KISS1R, CASP8, IL31RA, FAM91A1, WARS2, MTFR1L, IL32, TMX2, LTBP1, TMC3, GAPT, PCDHA13, RNF111, SMG8, RORA, BRMS1L, ZCCHC3, SNX6,
BAG3, SAMD9, DEFB134, PLEKHA6, ST3GAL4, MMP13, GJA1, GLIS3, KCNJ13, SLC30A10, ZNF93, PLSCR4, PPP2CB, RPS24, TRIM68, ZPBP, IL17RA, BTBD8, DAW1, PTS, OR14K1, SPINT2, RPS4Y2, TFAP2B, RALY,
AOAH, EPG5, CD200R1L, ZNF135, GRINA, OR13C8, NAALAD2, ACTN4, MACROH2A2, ASB18, IL20, HECTD2, RHOT1, GOLGA6L22, HMGCL, GOLGA6L25, ACBD5, LARP1B, CPHXL2, APOL6, ANKRD61, H1-4, UXT, ABHD5, SMCO3,
AIFM3, SEMA3E, SGTB, DNAJC24, DCDC1, PDYN, BSPRY, H3-5, TAS2R9, MYOM2, CEBPZOS, TAF9B, SEMA3C, CLEC20A, MYCN, RNASE2, DCTN1, SRSF3, PPIG, BMPER, MAP10, NSUN7, RORB, BIRC6, ZNF577,
SRGAP1, ACY3, HOXC12, KERA, OR1S2, HIGD1C, CHCHD1, PPP1R15A, UGT2A3, ZNF679, MACC1, OR2A7, HAO1, IL6ST, DYRK1A, TBPL1, CCDC13, RPL30, KRTAP3-2, UPF3A, HOXD11, ITPR3, RPL26L1, CFAP141, CCDC88C,
OR51G2, KCNH8, EXT2, NPIPB13, IPO13, TRIM64, EFCAB10, PHETA2, MRFAP1L2, SS18L2, DEPTOR, CLEC9A, NTS, RBM12B, RABIF, NRN1, HELLS, MRPL47, NDUFB5, HYPK, NANOS3, COG5, TTC12, MORF4L1, SEC23A,
ZC3HAV1, ZNF417, ANXA3, C1D, KCTD3, NPIPB11, TMEM40, NEGR1, ACBD7, PDCD1LG2, LCE2D, ADAM17, SUPT20H, ATF7IP2, OR2A1, FBXO27, WDR44, HNRNPL, LUM, DEF8, FOLR3, ZNF354C, ELMOD1, CDX1, TBL1X,
SMAD5, ZNF407, SF3B2, PTTG1, GPC6, ZDHHC5, RBMY1E, RBMY1D, UNG, FNDC7, TNXB, DAAM2, SLC9A4, CRADD, FGFBP1, ATP2A2, HLA-DRB5, MLST8, CORO7-PAM16, USP14, OR2Y1, RPN2, TRIM37, SVIP, TRAPPC3L,
A2ML1, CTSL, POLG2, PCDHGB1, DPYD, STS, SHPRH, RTN1, EVI2B, ANGPTL3, LHX8, NOTCH2, PPARGC1A, ZNF235, MGST3, LDHB, LRRN3, NFE2L1, CPNE2, GRAP2, GASK1A, EIF3C, COX7B, ARHGDIB, CALM1,
CEP128, NEIL3, MLF1, LRP10, PDXDC1, PDPK1, CD86, ARID5A, OR52B4, CARD16, SLC16A6, DHX36, OR10AG1, ADAM22, LCOR, RHOH, CCAR1, CLPTM1, PRAMEF33, HECW1, REG4, FGGY, NIPSNAP3A, OR2J3, PARPBP,
NUP37, OR51F1, UPK1B, CLEC5A, UTRN, ERBB2, TPT1, CLEC2A, POFUT3, CPA6, SPTLC1, WIPF2, POM121L12, TCTA, MASTL, SMIM31, RFPL4A, COQ8A, FUT5, UNC93A, PDIK1L, FYB1, PFKP, OR11H4, NFYC,
SMIM18, TMEM128, PNLDC1, TRPM8, SLC25A4, A1BG, IGFL4, PITPNC1, AFM, MGST1, HLA-DQA1, PSMD7, SLC7A8, PSMF1, TAAR1, ZNF140, OR51M1, HEPH, ARPP21, MSR1, RNF215, FAM170A, OR2AJ1, HCAR3, SPATA31H1,
METTL21C, SPACA6, HAUS1, ATP5F1A, MRPL57, ADTRP, PFN4, FFAR2, INTS10, MAP2K5, MOV10L1, TMPRSS7, ZNF695, TAOK2, MTCH2, AGAP9, PCNA, NOL8, BICRAL, TMEM156, VMA21, SNCAIP, SPCS3, UBAP2L, EPHA3

Gene set: HOXA10
homeobox A10. In vertebrates, the genes encoding the class of transcription factors called homeobox genes are found in clusters named A, B, C, and D on four separate chromosomes. Expression of these proteins is spatially and temporally regulated during embryonic development. This gene is part of the A cluster on chromosome 7 and encodes a DNA-binding transcription factor that may regulate gene expression, morphogenesis, and differentiation. More specifically, it may function in fertility, embryo viability, and regulation of hematopoietic lineage commitment. Alternatively spliced transcript variants have been described. Read-through transcription also exists between this gene and the downstream homeobox A9 (HOXA9) gene. [provided by RefSeq, Mar 2011] (NCBI Entrez Gene Database, 3206)
Link: https://ncbi.nlm.nih.gov/gene/3206
